Gene set: PMC4022192 F5
Species: Homo sapiens
Database: Enrichr library PFOCR Pathways 2023
Study: PMC4022192
Set type: genes read from a pathway figure of a published paper
Resource: https://pfocr.wikipathways.org/

Genes (9):
- TLR2 (toll like receptor 2)
- TLR7 (toll like receptor 7)
- TLR6 (toll like receptor 6)
- TLR1 (toll like receptor 1)
- MYD88 (MYD88 innate immune signal transduction adaptor)
- TIRAP (TIR domain containing adaptor protein)
- IRF7 (interferon regulatory factor 7)
- IRF3 (interferon regulatory factor 3)
- TLR4 (toll like receptor 4)
